# FOXD4L3 (forkhead box D4 like 3)

Organism: Homo sapiens
Source: ChEA3 tissue library, urinary
Content: genes co-expressed with the factor in samples of this tissue

Co-expressed genes (300):
WDR38, AC017104.4, GHC-602D8.2, RP11-576N17.4, CNTF, TMEM183AP1, RPL22P5, MYL12BP1, RP11-38J22.2, NANOGNBP3, HSFY3P, FOXD4, OR2H2, PHB1P5, RP4-597N16.1, RP11-751K21.1, RP3-336K20__B.2, RP11-460N20.7, FOXD4L1, CT45A11P, OVOL3, RP11-144H23.2, HMGB1P19, MREGP1, IFIT1P1,
DADB-127H9.10, SLC25A1P1, RPL30P12, PRG3, AC005682.6, RP11-1021O19.2, FOXD4L4, CATSPERQ, NPM1P9, RP11-243J16.8, FDPSP8, RP11-93O14.1, RP11-320J16.1, RP11-62C3.10, RPL34P22, FNDC3CP, ZNF285BP, RP11-121C6.4, PLAC8L1, RP11-504P24.5, HUS1B, AC114776.1, CTB-60B18.10, DBF4P1, RNF152P1,
TSSK5P, C9orf40, RP1-151B14.9, RP5-891H21.5, MTFR2, RP11-317G22.2, RP11-1167A19.6, RPL29P19, RPL12P10, POU4F3, CCDC116, OR11M1P, ATP6V1G1P2, CEP55, CTB-161J7.2, AC079448.1, RP11-49I11.3, GNB1L, NETO2, CENPO, CDCA3, TEDC1, OTX1, DDA1, PLA2G12AP1,
JMJD6, RABL6, LHB, QRFP, ACRV1, TCEA1P4, NEK2, GRWD1, GS1-393G12.13, RANGAP1, MELK, CICP22, ATAD3B, LRRC59, PPAN, GNRH2, CCDC137, AKT1S1, AC087650.1, AL022345.7, MAP6D1, MARK2P9, AC005740.4, GMPPB, BIRC5,
PHB1P6, RP11-121C1.1, ZNF602P, KCNV2, AOC2, NUP85, IRAK1, DTYMK, DLX1, ZNF707, POLR1G, TRAF2, DDIAS, ZDHHC12, RP11-357K9.2, AC004967.7, SACK1D, MRPL4, NCLN, RNF225, DDX11, JPT1, MRPL40, HMGB3P23, CHRNA10,
KIF18A, ASF1B, OR7M1P, OPN1SW, WRAP73, SRRM5, RRS1, KCTD5, RAET1K, ESS2, FBXO5, ZWINT, CDCA5, RPUSD1, BYSL, BORA, RP11-224O19.5, CENPP, RP11-461O14.3, FGF22, ZNF861P, PSME3, BOP1, RP5-905H7.10, CENPA,
NIP7, VN1R81P, GTSE1, ALYREF, BRCA1, CTB-147N14.4, LRWD1, ASIC3, ARMH2, RCC1, ADISSP, TMEM250, LRRC14, RP11-466G12.3, DAZAP1, UBE2S, VKORC1L1, NUP62, FREY1, NOP2, AC090286.2, RP11-864J10.2, AURKB, EIF5A, CHRNA5,
YY2, PSMC3IP, SAC3D1, UBE2C, OR10H1, POLR3H, CDC20, SLC39A3, SGO2, HROB, KPNA2, PSMB2, DBIL5P, RP11-22B23.2, PKMYT1, SH3GL1, HRAS, TBL2, E2F7, PYCR3, RP3-461F17.1, NDUFAF4P2, RP11-216N14.5, CANT1, RGS20,
ZNF296, GINS1, AAGAB, C8orf76, FOXK2, ABCF2, SIRT7, RP11-174O3.1, MED22, TFDP1, DPH2, RP1-47A17.1, WNT8B, SLC25A6P5, PGAM5, CASP7, TRIP13, TCF19, SPEM1, POP1, C1orf216, ZNF696, WBP1LP2, ATAD3A, CMTM1,
FAM209A, AURKA, FBXL6, TFAP2E, HYLS1, RP11-158D2.1, THOP1, PLK1, TK1, GPR15, STIL, CTU2, KB-1410C5.1, PAQR4, CCT5, HJURP, AP000435.3, AIMP2, EIF4A3, CKLF-CMTM1, GS1-388B5.4, LTB4R2, HGH1, VN1R42P, PIN1,
POP7, WDR62, TPX2, INPP5E, SRSF1, RP3-468K18.6, PIGW, ZKSCAN8P1, TUBG1, SLC35C1, C1orf35, DBF4B, TRAIP, RP11-291C6.1, RABEPK, RPL7P38, PEX16, TOMM40, CHMP4BP1, SLC38A12, CDKN3, TTLL12, SLC27A4, OTP, SETP17,
C19orf47, TIMM8A, SLC1A3, RP11-26J3.4, TIGD3, TRIM74, ACNATP, ZNF79, ARHGEF39, ZKSCAN8P2, TOB2P1, JPT2, ARMC6, ATP5MC1P4, KCNK7, TOR1A, LINC02693, RRM2, SAPCD2, ANKRD54, BUB3, NDOR1, CDC45, PRPS1P2, MIER2
